Organism: Danio rerio
Source: Alliance of Genome Resources curated wild-type expression
Aspect: zebrafish anatomy

Genes expressed here (7):
- alcama (activated leukocyte cell adhesion molecule a): (Larval:Day 4, immunohistochemistry) PMID:19631206
- prox1a (prospero homeobox 1a): (Larval:Protruding-mouth, immunohistochemistry) PMID:22537488
- cftr (CF transmembrane conductance regulator): (Larval:Day 5, RNA in situ) PMID:25592226
- pdx1: (Larval:Protruding-mouth, RNA in situ) PMID:30428031; (Larval:Protruding-mouth, immunohistochemistry) PMID:17259985; 2 more
- sox9b (SRY-box transcription factor 9b): (Larval:Day 4, RNA in situ) PMID:22537488; (Larval:Protruding-mouth, RNA in situ) PMID:22719264; 1 more
- nkx2.2a (NK2 homeobox 2a): (Larval:Protruding-mouth, RNA in situ) PMID:17335795
- foxa3 (forkhead box A3): (Hatching:Long-pec, RNA in situ) PMID:19011686

Further genes annotated to more specific terms (5):
adora2aa, hhex, epcam, neurod1, anxa4

Structure: pancreatic duct
Duct that collects and carries secretions of the exocrine pancreas.
Identifier: ZFA:0001372
Parent terms: is a anatomical entity; is a digestive system duct; part of pancreatic system
Child terms with annotated genes: extrapancreatic duct (6); intrapancreatic duct (1); pancreatic ductal cell (1)
